Disease: neurodevelopmental disorder with dysmorphic facies and behavioral abnormalities
Species: Rattus norvegicus
Database: Rat Genome Database disease ontology annotations
Description: An autosomal dominant intellectual developmental disorder that has material basis in heterozygous mutation in the SRSF1 gene on chromosome 17q22.
Identifier: DOID:0070513
Synonyms: NEDFBA
Parent terms: is a autosomal dominant intellectual developmental disorder
Evidence codes: ISO sequence orthology

Genes annotated directly (1):
- Srsf1 (serine and arginine rich splicing factor 1): ISO from OMIM; ISO from ClinVar PMID:25741868
